Organism: Homo sapiens
Source: Human Protein Atlas

Genes (17):
- AEBP1 (AE binding protein 1)
- COL1A1 (collagen type I alpha 1 chain)
- COL3A1 (collagen type III alpha 1 chain)
- B3GALT6 (beta-1,3-galactosyltransferase 6)
- FKBP14 (FKBP prolyl isomerase 14)
- B4GALT7 (beta-1,4-galactosyltransferase 7)
- PLOD1 (procollagen-lysine,2-oxoglutarate 5-dioxygenase 1)
- SLC39A13 (solute carrier family 39 member 13)
- COL1A2 (collagen type I alpha 2 chain)
- DSE (dermatan sulfate epimerase)
- TNXB (tenascin XB)
- CHST14 (carbohydrate sulfotransferase 14)
- C1S (complement C1s)
- COL5A2 (collagen type V alpha 2 chain)
- ADAMTS2 (ADAM metallopeptidase with thrombospondin type 1 motif 2)
- COL5A1 (collagen type V alpha 1 chain)
- THBS2 (thrombospondin 2)

Gene class: Ehlers-Danlos syndrome
